protein binding (part 37 of 61)
Homo sapiens, Gene Ontology annotations

Binding to a protein.

Identifier: GO:0005515
Synonyms: protein amino acid binding
Parent terms: is a binding
Child terms with annotated genes: SNARE binding (98); opsonin binding (21); complement binding (25); farnesylated protein binding (1); G-protein alpha-subunit binding (31); fibronectin binding (29); p53 binding (71); opsin binding (5); dystroglycan binding (12); signaling receptor binding (1356); calmodulin binding (123); lamin binding (17); profilin binding (12); beta-catenin binding (105); cytoskeletal protein binding (962); transcription factor binding (592); Wnt-protein binding (31); growth factor binding (128); enzyme binding (2112); protein domain specific binding (603); cytokine binding (142); clathrin binding (47); cyclin binding (32); hemoglobin binding (9); GTP-dependent protein binding (24); beta-2-microglobulin binding (11); kininogen binding (2); heat shock protein binding (133); translation initiation factor binding (33); G-protein beta-subunit binding (24); G-protein gamma-subunit binding (2); haptoglobin binding (2); ubiquitin-like protein binding (112); copper-dependent protein binding (2); GTPase activating protein binding (12); apolipoprotein binding (18); very-low-density lipoprotein particle binding (5); inhibin binding (4); nodal binding (6); co-receptor binding (13); histone binding (172); identical protein binding (2226); X11-like protein binding (1); ATP-dependent protein binding (7); SMC family protein binding (1); laminin binding (25); proteoglycan binding (40); angiostatin binding (4); phosphatidylinositol 3-kinase binding (27); insulin binding (5); insulin receptor substrate binding (13); transmembrane transporter binding (148); S100 protein binding (14); alpha-catenin binding (11); gamma-catenin binding (12); dynein light chain binding (9); dynein heavy chain binding (14); dynein intermediate chain binding (37); TRAIL binding (5); SMAD binding (79)
Aspect: molecular function
Further genes annotated only to more specific terms: 1014
Evidence codes: IDA direct assay; IMP mutant phenotype; IPI physical interaction; ISS sequence or structural similarity; TAS traceable author statement

Genes annotated directly, continued:
- FIG4: enables, IPI with PIKFYVE PMID:17556371; IPI with UniProtKB:Q9Z1T6 PMID:17556371; IPI with VAC14 PMID:19037259; IPI with VAC14 PMID:28514442; 5 more
- RAD51C: enables, IPI with RAD51B PMID:11751635; IPI with XRCC3 PMID:11751635; IPI with RAD51D PMID:11751635; IPI with RAD51B PMID:11842113; 28 more
- ZMYND11: enables, IPI with UniProtKB:P03255 PMID:10734313; IPI with UniProtKB:P03255 PMID:11733528; IPI with UniProtKB:P12978 PMID:11733528; IPI with UniProtKB:P03230 PMID:19379743; 6 more
- DLK1: enables, IPI with GRN PMID:32814053; IPI with SPRED1 PMID:32814053
- HSPA5: enables, IPI with EIF2AK3 PMID:11907036; IPI with SIL1 PMID:12356756; IPI with GRB2 PMID:12577067; IPI with SNW1 PMID:12840015; 103 more
- PGBD1: enables, IPI with ZSCAN22 PMID:25416956; IPI with ZNF24 PMID:25416956; IPI with NR4A1 PMID:25416956; IPI with MEOX2 PMID:25416956; 36 more
- TUT7: enables, IPI with MOV10 PMID:30122351; IPI with GIPC1 PMID:32814053; IPI with KIF1B PMID:32814053; IPI with WFS1 PMID:32814053; 15 more
- CTRB1: enables, IPI with PNMA2 PMID:28514442; IPI with PNMA2 PMID:33961781
- GPC2: enables, IPI with GPC3, CDK5RAP2, GPC6 PMID:29162697
- IL36RN: enables, IPI with SSBP4 PMID:16189514; IPI with REL PMID:25416956; IPI with SSBP3 PMID:25416956; IPI with SH2B2 PMID:32296183; 13 more
- BLOC1S3: enables, IPI with BLOC1S2 (occurs in BLOC-1 complex) PMID:15102850
- PAICS: enables, IPI with FXR2 PMID:16189514; IPI with NUDT18 PMID:16189514; IPI with LNX1 PMID:16189514; IPI with FXR2 PMID:19060904; 12 more
- TCEA2: enables, IPI with MARK3 PMID:16169070; IPI with MAGEA11 PMID:16189514; IPI with TRAF2 PMID:16189514; IPI with TNIP1 PMID:21516116; 122 more
- SLC45A4 (solute carrier family 45 member 4): enables, IPI with MPDZ PMID:36115835; IPI with DLG4 PMID:36115835; IPI with DLG1 PMID:36115835; IPI with IL16 PMID:36115835; 13 more
- HHLA2: enables, IPI with TMIGD2 PMID:23784006; IPI with AQP9 PMID:32296183; IPI with PGA4 PMID:32296183; IPI with NIPAL4 PMID:32296183; 15 more
- VPS28: enables, IPI with UniProtKB:Q61187 PMID:11134028; IPI with TSG101 PMID:14505570; IPI with TSG101 PMID:14519844; IPI with TSG101 PMID:15218037; 52 more
- ZNF225: enables, IPI with WFS1 PMID:32814053
- CCL20: enables, IPI with RALBP1 PMID:17703191; IPI with RALBP1 PMID:18239685; IPI with PF4 PMID:28381538; IPI with CCL5 PMID:28381538; 1 more
- TG: enables, IPI with SORT1 PMID:18687776
- TNFRSF10C: enables, IPI with TNFSF10 PMID:20103630; IPI with SLC30A4 PMID:32296183; IPI with SGTA PMID:32296183; IPI with GPR37L1 PMID:32296183; 21 more
- MYO10 (myosin X): enables, IPI with CALML3 PMID:18570893; IPI with UniProtKB:Q63155 PMID:21321230; IPI with ITGB5 PMID:21642953; IPI with DCC PMID:21642953; 1 more
- NLRP12: enables, IPI with PYCARD PMID:12019269; IPI with IRAK1 PMID:16203735; IPI with MAP3K14 PMID:17237370; IPI with NOD2 PMID:19337385; 3 more
- FAAP24: enables, IPI with FANCM (occurs in nucleus) PMID:17289582; IPI with CENPS PMID:20347429; IPI with FANCM PMID:23932590; IPI with FANCM (occurs in nucleus) PMID:33961781; 1 more
- TAF6 (TATA-box binding protein associated factor 6): enables, IPI with GADD45A PMID:15328371; IPI with TAF9 PMID:15601843; IPI with TAF9 PMID:15899866; IPI with TAF9B PMID:15899866; 9 more
- DCD (dermcidin): enables, IPI with APPBP2 PMID:25416956; IPI with ASPH PMID:32296183
- TIPE2: enables, IPI with RAC2 PMID:22949657; IPI with RAC1 PMID:22949657; IPI with RAC1 PMID:24274578
- SULT1A4 (sulfotransferase family 1A member 4): enables, IPI with SHMT1 PMID:25416956; IPI with KHDRBS2 PMID:25416956; IPI with NIF3L1 PMID:25416956
- MTMR9: enables, IPI with UniProtKB:Q59HJ6 PMID:12890864; IPI with MTMR8 PMID:16189514; IPI with EMILIN1 PMID:16189514; IPI with EMILIN1 PMID:19447967; 45 more
- RBP5 (retinol binding protein 5): enables, IPI with CCNDBP1 PMID:25416956; IPI with AGR2 PMID:32296183
- NOL4: enables, IPI with CTBP1 PMID:24722188; IPI with SNAPC5 PMID:25416956; IPI with CTBP2 PMID:25416956; IPI with CTBP1 PMID:25416956; 9 more
- AKAP5: enables, IPI with UniProtKB:P35561 PMID:11287423; IPI with PRKAR2A PMID:16642035; IPI with UniProtKB:P40146 PMID:20410303; IPI with RXFP1 PMID:20664520; 16 more
- TYRP1: enables, IPI with GIPC1 PMID:11441007; IPI with KIF13A PMID:19841138; IPI with APPL1 PMID:21291857; IPI with SEC22A PMID:32296183; 18 more
- NADSYN1: enables, IPI with MYO15B PMID:25416956; IPI with CUTC PMID:31515488; IPI with HGS PMID:32296183; IPI with FRS3 PMID:32296183; 10 more
- COX7C: enables, IPI with RAB5IF PMID:31536960; IPI with UniProtKB:P43356 PMID:32296183; IPI with CIDEB PMID:32296183
- OR1L3: enables, IPI with OTX2 PMID:32296183
- KMT2D: enables, IPI with WDR5 (occurs in nucleus) PMID:15960975; IPI with ESR1 PMID:16603732; IPI with WDR5 (occurs in nucleus) PMID:17178841; IPI with WDR5 (occurs in nucleus) PMID:17500065; 10 more
- CWC25: enables, IPI with KRT34 PMID:32296183; IPI with TRIM21 PMID:32296183; IPI with UniProtKB:Q8IXW7 PMID:32296183
- GLUL: enables, IPI with TAT PMID:25910212; IPI with RHOJ PMID:30158707; IPI with BEST2 PMID:36289327
- GTF2F1 (general transcription factor IIF subunit 1): enables, IPI with GTF2F2 PMID:11183778; IPI with CTDSP1 PMID:12721286; IPI with CTDP1 PMID:12732728; IPI with URI1 PMID:12737519; 11 more
- SEPTIN7: enables, IPI with CDC42EP2 PMID:11584266; IPI with SEPTIN11 PMID:15485874; IPI with SEPTIN9 PMID:15485874; IPI with SEPTIN6 (occurs in nucleus) PMID:17637674; 32 more
- CHEK2: enables, IPI with CDC25A PMID:11298456; IPI with PML PMID:12402044; IPI with PLK1 (occurs in centrosome; occurs in midbody) PMID:12493754; IPI with PPP2R5C PMID:15380617; 25 more
- LETMD1: enables, IPI with REEP5 PMID:16762630; IPI with BRI3BP PMID:17943721; IPI with APOC1 PMID:32296183; IPI with APOC4 PMID:32296183; 2 more
- REEP1: enables, IPI with ATL1 PMID:20200447; IPI with SPAST PMID:20200447; IPI with ZFYVE27 PMID:23969831; IPI with STX7 PMID:32296183; 6 more
- MUSK: enables, IPI with HSP90AB1 PMID:22939624; IPI with CDC37 PMID:25036637; IPI with CDC37 PMID:35384245; IPI with YWHAE PMID:36931259
- ENTPD4: enables, IPI with PCYOX1 PMID:33961781
- E2F7: enables, IPI with E2F8 PMID:18202719; IPI with MN1 PMID:31839203
- HPX: enables, IPI with FLVCR1 PMID:20610401; IPI with GALNT12 PMID:28514442; IPI with GALNT12 PMID:33961781
- CHMP7 (charged multivesicular body protein 7): enables, IPI with CHMP4B PMID:16856878; IPI with LEMD2 (happens during anaphase) PMID:28242692; IPI with HRAS PMID:30194290; IPI with UniProtKB:A0A6Q8PF08 PMID:32814053; 17 more
- SGMS2: enables, IPI with ZFPL1 PMID:32296183; IPI with VAMP1 PMID:32296183; IPI with UniProtKB:Q59EV6 PMID:32296183; IPI with GPX8 PMID:32296183; 1 more
- RSPO1: enables, IPI with KREMEN1 PMID:17804805; IPI with LGR5 PMID:21727895; IPI with ZNRF3 PMID:22575959; IPI with LGR5 PMID:22815884; 6 more
- RHOT1: enables, IPI with TRAK1 PMID:16630562; IPI with KIF5C PMID:19135897; IPI with UniProtKB:P56536 (occurs in mitochondrion) PMID:19135897; IPI with TRAK1 PMID:19135897; 6 more
- QPCTL: enables, IPI with C3orf52 PMID:32296183; IPI with OLFM4 PMID:32296183
- AIDA (axin interactor, dorsalization associated): enables, IPI with PINX1 PMID:21900206; IPI with LNX1 PMID:25416956; IPI with SIRAL2 PMID:25416956; IPI with RPL36A PMID:32296183; 5 more
- MTA1: enables, IPI with HDAC1 PMID:16511565; IPI with HIF1A PMID:16511565; IPI with HDAC1 PMID:18451879; IPI with HDAC2 PMID:18451879; 64 more
- PCED1A: enables, IPI with KRTAP10-7 PMID:25416956; IPI with KRTAP10-8 PMID:25416956; IPI with NOTCH2NLA PMID:25416956
- PPARGC1B: enables, IPI with ESRRG PMID:20211142; IPI with ESRRG PMID:33961781; IPI with ESRRG PMID:40205054
- STOML1: enables, IPI with STOM (occurs in perinuclear region of cytoplasm) PMID:19696025; IPI with CDK2 PMID:23082202; IPI with FBXW7 PMID:23082202
- AGO4 (argonaute RISC component 4): enables, IPI with ZFP36 PMID:15766526; IPI with IPO8 PMID:19167051; IPI with TNRC6A PMID:19167051; IPI with TNRC6A PMID:19324964; 4 more
- ARRB2: enables, IPI with TGFBR3 PMID:12958365; IPI with CHUK PMID:15125834; IPI with RELA PMID:15125834; IPI with UniProtKB:P31750 PMID:16051150; 53 more
- PTK7: enables, IPI with CTNNB1 PMID:21132015; IPI with NOTCH2NLC PMID:32296183; IPI with KRTAP10-8 PMID:32296183; IPI with MTUS2 PMID:32296183; 2 more
- MUC5B: enables, IPI with UniProtKB:P47515 PMID:12787366; IPI with UniProtKB:P47516 PMID:12787366; IPI with UniProtKB:P47543 PMID:12787366; IPI with STATH PMID:1718282
- UBXN1 (UBX domain protein 1): enables, IPI with VCP PMID:18775313; IPI with PLAA PMID:18775313; IPI with BRCA1 PMID:20351172; IPI with BARD1 PMID:20351172; 22 more
- PHETA1: enables, IPI with INPP5B PMID:21233288; IPI with OCRL PMID:21233288; IPI with PHETA2 PMID:21233288; IPI with PLEKHJ1 PMID:21900206; 20 more
- WNT2B: enables, IPI with IKBIP PMID:38489235
- SSBP3: enables, IPI with LDB2 PMID:18330356; IPI with LDB2 PMID:20211142; IPI with LMX1B PMID:20211142; IPI with YES1 PMID:25416956; 19 more
- MPND: enables, IPI with UniProtKB:G5E9A7 PMID:32814053; IPI with HTRA2 PMID:32814053; IPI with PRKN PMID:32814053; IPI with KIF1B PMID:32814053; 16 more
- BACE2: enables, IPI with IAPP PMID:26840340; IPI with STX11 PMID:32814053; IPI with APP PMID:32814053; IPI with TPM3 PMID:32814053; 16 more
- PSMD10: enables, IPI with RB1 PMID:10613832; IPI with CDK4 PMID:11900540; IPI with MAGEA4 PMID:12525503; IPI with PSMC4 PMID:12525503; 17 more
- SOHLH1: enables, IPI with OIP5 PMID:32296183; IPI with PSMB4 PMID:32296183; IPI with CASP3 PMID:32296183; IPI with SUOX PMID:32296183; 20 more
- CLCNKA: enables, IPI with BSND PMID:12111250; IPI with CYSRT1 PMID:32296183; IPI with KRT34 PMID:32296183; IPI with KRT37 PMID:32296183; 22 more
- PI4KB: enables, IPI with YWHAQ PMID:16912074; IPI with EEF1A2 PMID:17088255; IPI with ACBD3 PMID:22124328; IPI with UniProtKB:P03300-PRO_0000424692 PMID:23572552; 10 more
- G3BP2: enables, IPI with USP10 (occurs in cytoplasmic stress granule) PMID:19615732; IPI with PABPC1 PMID:23279204; IPI with G3BP1 PMID:23279204; IPI with USP10 PMID:23279204; 29 more
- SLC38A6: enables, IPI with UniProtKB:A5PKU2 PMID:32296183
- SURF2: enables, IPI with RPL5 PMID:21900206; IPI with RPL5 PMID:28514442; IPI with RPL5 PMID:33961781; IPI with RPL5 PMID:35271311; 1 more
- ZNF655: enables, IPI with CDK4 PMID:15558030; IPI with VAV1 PMID:15558030; IPI with HTT PMID:17500595; IPI with HTT PMID:23275563; 146 more
- MAGEA9: enables, IPI with APPL1 PMID:25416956; IPI with APPL1 PMID:31515488; IPI with APPL1 PMID:33961781
- EPB41L3 (erythrocyte membrane protein band 4.1 like 3): enables, IPI with CADM1 PMID:12234973; IPI with YWHAG PMID:20936779; IPI with YWHAG PMID:24366813; IPI with TCF4 PMID:25416956; 3 more
- ZMAT4: enables, IPI with CUL3 PMID:25416956; IPI with CUL4B PMID:25910212; IPI with STRBP PMID:26871637; IPI with PRKRA PMID:32296183; 4 more
- ZHX3: enables, IPI with NFYA PMID:12659632; IPI with ZHX1 PMID:12659632; IPI with NLK PMID:21516116; IPI with NLK PMID:25416956; 7 more
- MAL: enables, IPI with USP7 PMID:21988832; IPI with BTK (occurs in cytoplasm; occurs in plasma membrane) PMID:22366891; IPI with KLRC1 PMID:25416956; IPI with PTPRN PMID:25416956; 82 more
- SLC7A14: enables, IPI with MGLL PMID:32296183; IPI with UniProtKB:A5D903 PMID:32296183; IPI with UniProtKB:A5PKU2 PMID:32296183; IPI with SCD PMID:32296183; 40 more
- DENND2B: enables, IPI with WFS1 PMID:32814053; IPI with HTT PMID:32814053
- SYNE1: enables, IPI with EMD PMID:12163176; IPI with DISC1 PMID:12812986; IPI with EMD PMID:17462627; IPI with SUN1 PMID:18396275; 8 more
- CCDC148: enables, IPI with SAT1 PMID:19060904; IPI with SAT1 PMID:25416956; IPI with USHBP1 PMID:25416956
- CCDC78: enables, IPI with INCA1 PMID:32296183
- EIF4A3 (eukaryotic translation initiation factor 4A3): enables, IPI with EIF4G1 PMID:10523622; IPI with MAGOH (occurs in exon-exon junction complex; occurs in nucleoplasm) PMID:14730019; IPI with RBM8A (occurs in exon-exon junction complex; occurs in nucleoplasm) PMID:14730019; IPI with CASC3 PMID:14973490; 78 more
- TMEM8B: enables, IPI with EZR PMID:15498789
- ZNF329: enables, IPI with TRIM37 PMID:25416956; IPI with MEOX2 PMID:25416956; IPI with KRTAP10-5 PMID:25416956; IPI with KRTAP10-7 PMID:25416956; 24 more
- ACTR1B: enables, IPI with DCTN1 PMID:12857853; IPI with UniProtKB:Q9QZB7 PMID:12857853; IPI with DCTN1 PMID:26638075; IPI with HTT PMID:32814053; 1 more
- PARP4: enables, IPI with TEP1 PMID:15169895; IPI with UniProtKB:Q9Q2G4 PMID:22190034
- CSRP3: enables, IPI with LDHD PMID:12127981; IPI with ACTN2 PMID:15205937; IPI with NRAP PMID:15205937; IPI with TCAP PMID:15582318; 4 more
- MIPOL1: enables, IPI with EIF4E2 PMID:25416956; IPI with NEBL PMID:25416956; IPI with MCM7 PMID:25416956; IPI with MAGEA6 PMID:25416956; 81 more
- GPIHBP1: enables, IPI with LPL (occurs in cell surface) PMID:20124439; IPI with LPL PMID:30559189; IPI with LPL (occurs in cell surface) PMID:30559189; IPI with HTT PMID:32814053
- HSP90AA1: enables, IPI with CDC37 PMID:12176997; IPI with TOMM70 PMID:12526792; IPI with AHSA1 PMID:12604615; IPI with DNAJC7 PMID:12853476; 191 more
- ZNHIT1: enables, IPI with ACTR6 PMID:15647280; IPI with ACTR6 PMID:16230350; IPI with TP53BP1 PMID:17380123; IPI with MAPK11 PMID:17380123; 32 more
- PITPNC1: enables, IPI with AGTRAP PMID:16189514; IPI with AGTRAP PMID:19060904; IPI with AGTRAP PMID:25416956; IPI with CMTM5 PMID:25416956; 15 more
- KIN: enables, IPI with METTL22 PMID:23349634; IPI with METTL22 PMID:33961781
- MIF4GD: enables, IPI with HGS PMID:16189514; IPI with DDX19A PMID:16189514; IPI with HINFP PMID:17577209; IPI with HDAC4 PMID:21988832; 33 more
- MTTP: enables, IPI with UniProtKB:Q4VIT4 PMID:10946006; IPI with P4HB PMID:16478722; IPI with P4HB PMID:23475612; IPI with APOB PMID:25108285; 6 more
- EIF5A: enables, IPI with UniProtKB:Q9PW90 PMID:10381392; IPI with XPO4 PMID:10944119; IPI with DHPS PMID:14622290; IPI with SDCBP PMID:15371445; 16 more
- CYP7B1: enables, IPI with UBB PMID:28514442; IPI with UBB PMID:33961781
- ARHGEF12: enables, IPI with IGF1R PMID:11724822; IPI with RHOA PMID:15364580; IPI with UniProtKB:P61793 PMID:15755723; IPI with RHOA PMID:20300064; 13 more
- OBI1: enables, IPI with TCEANC PMID:25416956; IPI with ORC5, ORC3 PMID:31160578; IPI with SPRED1 PMID:32814053
- ZBTB33: enables, IPI with CTNND1 PMID:10207085; IPI with CTNND1 PMID:16354688; IPI with CBFA2T3 PMID:23251453; IPI with TRIML2 PMID:26496610; 10 more
- USP39 (ubiquitin specific peptidase 39): enables, IPI with SRPK1 PMID:23602568; IPI with LRRK2 PMID:29513927; IPI with LRRK2 PMID:31046837; IPI with SRPK1 PMID:32707033
- CSTF1: enables, IPI with BARD1 PMID:10477523; IPI with TOLLIP PMID:21903422; IPI with ERCC6 PMID:26030138; IPI with TOLLIP PMID:33961781; 2 more
- SYPL1: enables, IPI with ALG3 PMID:29547901; IPI with SDCBP PMID:32296183; IPI with PPIF PMID:32296183; IPI with TEX44 PMID:32296183; 5 more
- CCDC185: enables, IPI with MDFI PMID:16189514; IPI with KRTAP10-7 PMID:25416956; IPI with KRT40 PMID:25416956; IPI with UniProtKB:A2RRN7 PMID:32296183; 36 more
- SEPTIN5: enables, IPI with SEPTIN2 PMID:10321247; IPI with STX1A PMID:10321247; IPI with SEPTIN8 (occurs in cytoplasm) PMID:15214843; IPI with SEPTIN8 (occurs in cytoplasm) PMID:16767699; 41 more
- HOXA1: enables, IPI with GRN PMID:16189514; IPI with MDFI PMID:16189514; IPI with KRTAP4-12 PMID:16189514; IPI with CHIC2 PMID:16189514; 321 more
- RCOR1: enables, IPI with REST PMID:10449787; IPI with HDAC1 PMID:12192000; IPI with SMARCC2 PMID:12192000; IPI with SMARCE1 PMID:12192000; 24 more
- KNL1: enables, IPI with PPP1CA PMID:15231748; IPI with MIS12 PMID:15502821; IPI with BUB1 PMID:17981135; IPI with BUB1B PMID:17981135; 21 more
- HGF (hepatocyte growth factor): enables, IPI with UniProtKB:P43025 PMID:12694198; IPI with MET PMID:15167892; IPI with MET PMID:16537482; IPI with MET PMID:17804794; 7 more
- LY96: enables, IPI with TLR4 PMID:15728506; IPI with TLR4 PMID:17803912; IPI with TLR4 PMID:19060881; IPI with UniProtKB:P49278 PMID:19060881; 6 more
- CEP72: enables, IPI with PCM1 PMID:16189514; IPI with LNX1 PMID:16189514; IPI with PCM1 PMID:19447967; IPI with KIZ PMID:19536135; 32 more
- TSC2: enables, IPI with TSC1 PMID:10585443; IPI with YWHAZ PMID:12176984; IPI with YWHAG PMID:12364343; IPI with YWHAB PMID:12582162; 28 more
- SEMA6B: enables, IPI with UniProtKB:Q46342-PRO_0000451198 PMID:32302524
- SCAMP2: enables, IPI with SLC9A7 PMID:15840657; IPI with SLC6A4 PMID:16870614; IPI with SLC9A5 PMID:19276089; IPI with SLC41A1 PMID:32296183; 1 more
- TCIM: enables, IPI with CBY1 PMID:16424001; IPI with FBXW7 PMID:35512704
- KLC2: enables, IPI with DYNC1I1 PMID:14985359; IPI with YWHAZ PMID:15161933; IPI with SFN PMID:15778465; IPI with FYCO1 PMID:25855459; 9 more
- PHF20L1: enables, IPI with UniProtKB:P62805 PMID:16415788; IPI with UniProtKB:P68431 PMID:16415788
- SLC35A2: enables, IPI with SLC35A3 PMID:23089177; IPI with SLC35A3 PMID:28167211; IPI with COL8A1 PMID:32296183; IPI with B4GALT4 PMID:32827291; 1 more
- CD28: enables, IPI with PIK3R1 PMID:10820259; IPI with UniProtKB:P03406 PMID:11285224; IPI with CD40LG PMID:15067037; IPI with LCK PMID:15554700; 15 more
- UBE2E2: enables, IPI with RNF125 PMID:17460044; IPI with MID1 PMID:19549727; IPI with DZIP3 PMID:19549727; IPI with RNF25 PMID:19549727; 41 more
- ASB10: enables, IPI with LCN2 PMID:32296183; IPI with UniProtKB:Q6FHY5 PMID:32296183
- CCDC90B: enables, IPI with MCU PMID:27184846; IPI with MOB2 PMID:32296183; IPI with GORASP2 PMID:32296183; IPI with YWHAG PMID:32814053; 5 more
- TRMT61A: enables, IPI with TRMT6 PMID:16043508; IPI with TRMT6 PMID:28514442; IPI with TCL1A PMID:32296183; IPI with TRMT6 PMID:33961781
- NANOG: enables, IPI with PCGF1 PMID:26687479
- NFASC: enables, IPI with MYOC PMID:23897819; IPI with ABI1 PMID:32296183; IPI with ABI2 PMID:32296183
- MON1B: enables, IPI with VPS18 PMID:20434987; IPI with CCNT2 PMID:21509660
- RABIF: enables, IPI with RAB8A PMID:16541104; IPI with TERF2IP PMID:21044950; IPI with TCF4 PMID:25416956; IPI with RAB3A PMID:25416956; 26 more
- RAB28 (RAB28, member RAS oncogene family): enables, IPI with ACSF3 PMID:32296183; IPI with PLEKHF2 PMID:32296183
- IL20: enables, IPI with IL20RB PMID:22802649; IPI with IL20RA PMID:22802649
- ITGA9: enables, IPI with SVEP1 PMID:35802072
- NUP155: enables, IPI with EFS PMID:25416956; IPI with LMNA (occurs in nuclear envelope) PMID:29568061; IPI with LMNA (occurs in nuclear envelope) PMID:30488537
- TAB3: enables, IPI with UniProtKB:Q62073 PMID:17158449; IPI with RBCK1 PMID:17449468; IPI with TRIM5 PMID:21512573; IPI with MAP3K7 PMID:21903422; 10 more
- ZNF57: enables, IPI with EFEMP2 PMID:32296183; IPI with ZNF250 PMID:32296183; IPI with U2AF2 PMID:32296183; IPI with ZNF572 PMID:32296183; 15 more
- CD86: enables, IPI with CTLA4 PMID:11279501; IPI with CTLA4 PMID:21982860; IPI with CTLA4 PMID:25241761; IPI with UniProtKB:P01552 PMID:27708164; 7 more
- PARP11: enables, IPI with DTX3 PMID:32296183; IPI with LHX4 PMID:32296183; IPI with GTPBP3 PMID:32296183; IPI with HOOK2 PMID:32296183; 17 more
- GET3: enables, IPI with GET4 PMID:21516116; IPI with UniProtKB:Q56975 PMID:21911467; IPI with ASPH PMID:25416956; IPI with GPX7 PMID:25416956; 41 more
- PTPMT1: enables, IPI with MDFI PMID:21516116; IPI with STYXL1 PMID:24709986; IPI with RGS20 PMID:25416956; IPI with KRTAP2-3 PMID:25416956; 32 more
- IL1RAP (interleukin 1 receptor accessory protein): enables, IPI with PTPRF PMID:32822567; IPI with PTPRD PMID:32822567; IPI with PTPRS PMID:32822567; IPI with PTPRF PMID:35922511
- ICE1: enables, IPI with ELL PMID:22195968; IPI with ELL PMID:23932780; IPI with ICE2 PMID:23932780; IPI with ZC3H8 PMID:23932780
- POMT1: enables, IPI with UniProtKB:Q6FHY5 PMID:32296183
- TIMM17B: enables, IPI with TIMM23 PMID:23263864; IPI with TIMM23 PMID:32296183; IPI with MPC2 PMID:32296183; IPI with TEX44 PMID:32296183; 19 more
- IL18: enables, IPI with UniProtKB:Q9IW12 PMID:19104048; IPI with IL18R1 PMID:25261253; IPI with SERPINB4 PMID:28514442; IPI with ADIRF PMID:32296183; 1 more
- GAGE12J: enables, IPI with MPDZ PMID:36115835; IPI with APBA1 PMID:36115835; IPI with TJP1 PMID:36115835; IPI with DLG1 PMID:36115835; 15 more
- NR2E3: enables, IPI with WDR5 PMID:32296183
- CLDN4: enables, IPI with UniProtKB:P01558 PMID:27647526; IPI with FFAR2 PMID:32296183; IPI with ICAM3 PMID:32296183; IPI with GJA8 PMID:32296183; 32 more
- SLC40A1: enables, IPI with APP PMID:20817278; IPI with APP PMID:24867889; IPI with TF PMID:37277838
- DNMBP: enables, IPI with UniProtKB:P21575 PMID:16413298; IPI with WASL PMID:17015620; IPI with TJP1 PMID:17015620; IPI with BIN3 PMID:18654987; 6 more
- NRN1L: enables, IPI with UBQLN2 PMID:32296183
- ALDH3A2 (aldehyde dehydrogenase 3 family member A2): enables, IPI with ALDH3A2 PMID:25047030
- ALG5: enables, IPI with UniProtKB:P0DTC3 PMID:32353859; IPI with UniProtKB:P0DTC3 PMID:32838362; IPI with UniProtKB:P0DTC3 PMID:33060197; IPI with UniProtKB:P0DTC3 PMID:36217030
- SLC61A1: enables, IPI with GLP1R PMID:23864651; IPI with KASH5 PMID:25416956; IPI with CREB3L1 PMID:25416956; IPI with GAPDHS PMID:28514442; 59 more
- ZC2HC1C: enables, IPI with KRT15 PMID:16189514; IPI with MTUS2 PMID:21516116; IPI with FSD2 PMID:25416956; IPI with GFAP PMID:25416956; 106 more
- TEX14: enables, IPI with CEP55 PMID:20176808; IPI with LMO4 PMID:32296183; IPI with UniProtKB:Q6FHY5 PMID:32296183; IPI with DDIT4L PMID:32296183; 3 more
- RBFA: enables, IPI with CMTM5 PMID:25416956; IPI with HIGD1C PMID:32296183; IPI with PEX12 PMID:32296183; IPI with ERLIN1 PMID:32296183; 19 more
- NDUFB6: enables, IPI with ERGIC3 PMID:32296183
- SWI5: enables, IPI with RAD51 PMID:21252223; IPI with SFR1 PMID:21252223; IPI with RAD51 PMID:23754376; IPI with SFR1 PMID:33961781
- ZC3H12C: enables, IPI with TRAF4 PMID:32296183
- RNF10: enables, IPI with MEOX2 PMID:16335786; IPI with UBE2D1 PMID:19549727; IPI with UBE2D2 PMID:19549727; IPI with UBE2E3 PMID:19549727; 23 more
- HEG1: enables, IPI with KRIT1 PMID:23007647; IPI with KRIT1 PMID:26780829; IPI with RASIP1 (occurs in umbilical vein endothelium) PMID:26780829; IPI with KRIT1 PMID:33961781
- LHX6: enables, IPI with LDB1 PMID:25416956; IPI with ZNF76 PMID:32296183; IPI with ZNF138 PMID:32296183; IPI with KLF3 PMID:32296183; 19 more
- UBE2V1 (ubiquitin conjugating enzyme E2 V1): enables, IPI with UBE2N PMID:16129784; IPI with UBE2N PMID:16307917; IPI with UBE2N PMID:19549727; IPI with XIAP PMID:19549727; 33 more
- SLMAP (sarcolemma associated protein): enables, IPI with STK4 PMID:23386615; IPI with STK4 PMID:24255178; IPI with STK3 PMID:24255178; IPI with STK4 PMID:24366813; 4 more
- MAGEH1: enables, IPI with ZSCAN9 PMID:25416956; IPI with TNIP1 PMID:25416956; IPI with HMBOX1 PMID:25416956; IPI with TRIM41 PMID:25416956; 6 more
- TRAPPC3: enables, IPI with TRAPPC6A PMID:16189514; IPI with TRAPPC2L PMID:16189514; IPI with TRAPPC6A PMID:16828797; IPI with TRAPPC6B PMID:16908848; 23 more
- CSPG5: enables, IPI with UniProtKB:Q8BH60 PMID:12885772; IPI with GET3 PMID:32296183; IPI with UniProtKB:Q59EV6 PMID:32296183
- GPX1: enables, IPI with UniProtKB:P0DTD1-PRO_0000449623 PMID:32353859; IPI with UniProtKB:P0DTD1-PRO_0000449623 PMID:33060197; IPI with CFTR PMID:35156780; IPI with CFTR PMID:36012204; 1 more
- SPATA13: enables, IPI with APC PMID:17145773; IPI with APC (occurs in filopodium; occurs in cell periphery) PMID:17145773; IPI with RAC1 PMID:17145773; IPI with APC PMID:17599059; 4 more
- RAB11FIP3: enables, IPI with RAB11FIP4 PMID:12470645; IPI with EXOC7 PMID:16148947; IPI with RAB11A PMID:17007872; IPI with RAB11A PMID:17030804; 7 more
- SDK2: enables, IPI with PDZK1 PMID:30126976; IPI with VMAC PMID:32296183; IPI with FSTL5 PMID:32822567; IPI with GRID2IP PMID:36115835; 19 more
- ZNF578: enables, IPI with GOLGA6L9 PMID:32296183; IPI with CCNDBP1 PMID:32296183; IPI with KRTAP12-3 PMID:32296183; IPI with KRTAP10-5 PMID:32296183; 8 more
- RAF1: enables, IPI with YWHAG PMID:10433554; IPI with UniProtKB:Q9ESN9 PMID:10523642; IPI with UniProtKB:Q9ESN9-2 PMID:10523642; IPI with YWHAQ PMID:11697890; 221 more
- DEPDC1: enables, IPI with ZNF224 PMID:20587513
- DMKN: enables, IPI with HSPA5 PMID:22735594; IPI with SGTA PMID:32296183; IPI with BAG6 PMID:32296183; IPI with GAD2 PMID:32296183; 3 more
- PSG5: enables, IPI with TIE1 PMID:21982860; IPI with PDGFRA PMID:32822567
- LRRC8C: enables, IPI with LRRC8A PMID:24790029
- SLC25A2 (solute carrier family 25 member 2): enables, IPI with RHBDD2 PMID:32296183
- P2RX1: enables, IPI with CYBC1 PMID:32296183
- LRFN1: enables, IPI with PTPRF PMID:32822567; IPI with PTPRD PMID:32822567; IPI with PTPRS PMID:32822567
- PACS2: enables, IPI with YWHAZ PMID:19481529; IPI with YWHAZ PMID:28514442; IPI with HDAC1 PMID:29656858; IPI with TRPV1 PMID:29656858; 3 more
- MSMO1: enables, IPI with YIF1A PMID:32296183; IPI with HMOX1 PMID:32296183; IPI with STRIT1 PMID:32296183; IPI with TMEM11 PMID:32296183; 10 more
- ARHGAP45: enables, IPI with RAC1 (occurs in ruffle membrane) PMID:24086303; IPI with HSF2BP PMID:32296183; IPI with UniProtKB:Q05BL1 PMID:32296183; IPI with GOLGA2 PMID:32296183; 8 more
- SOS2: enables, IPI with GRB2 PMID:14679214; IPI with PACSIN3 PMID:14679214; IPI with SNX9 PMID:14679214; IPI with ABL1 PMID:17474147; 16 more
- FRMD5: enables, IPI with CTNND1 PMID:22846708; IPI with ITGB5 PMID:25448675; IPI with ROCK1 PMID:25448675
- ZNHIT6: enables, IPI with FBL PMID:17636026; IPI with NUFIP1 PMID:17636026; IPI with NOP58 PMID:17636026; IPI with NUFIP1 PMID:33961781
- FLT3: enables, IPI with PIK3R1 PMID:16982329; IPI with IKBKG PMID:20098747; IPI with GRB10 PMID:23246379; IPI with SYK (occurs in plasma membrane) PMID:24525236; 9 more
- PRR5L: enables, IPI with ZFP36 PMID:21964062; IPI with RICTOR PMID:21964062; IPI with HSF2BP PMID:32296183; IPI with USP2 PMID:32296183; 12 more
- LEF1: enables, IPI with UniProtKB:P70331 PMID:12192039; IPI with UniProtKB:P70331-2 PMID:12192039; IPI with MDFIC PMID:12192039; IPI with CTNNB1 (occurs in nucleus) PMID:17510365; 12 more
- CCNG1: enables, IPI with PPP2R1A PMID:17245430; IPI with TNIP1 PMID:21516116; IPI with TNIP1 PMID:21988832; IPI with KRTAP10-7 PMID:25416956; 15 more
- CIRBP: enables, IPI with RBMX PMID:16189514; IPI with EIF4G1 PMID:16513844; IPI with ATXN1 PMID:16713569; IPI with HNRNPK PMID:21516116; 18 more
- ANKRD13C: enables, IPI with CLDND2 PMID:32296183
- IFIT3: enables, IPI with IFIT1 PMID:16189514; IPI with DEUP1 PMID:16189514; IPI with UniProtKB:Q8IZ03 PMID:16189514; IPI with COPS5 PMID:17050680; 28 more
- RAB11A: enables, IPI with RAB11FIP4 PMID:12470645; IPI with HOOK1 PMID:15471887; IPI with RAB11FIP3 PMID:15601896; IPI with RAB11FIP3 PMID:16148947; 52 more
- TYRO3: enables, IPI with KRTAP5-9 PMID:21516116; IPI with HSP90AB1 PMID:22939624; IPI with KRTAP5-9 PMID:25416956; IPI with KRTAP10-7 PMID:25416956; 34 more
- ZNF343: enables, IPI with UBQLN1 PMID:25416956; IPI with SDCBP PMID:32296183; IPI with JRK PMID:32296183; IPI with STK16 PMID:32296183; 19 more
- NPB: enables, IPI with UniProtKB:Q8MJV3 PMID:12118011; IPI with NPBWR1 PMID:12401809; IPI with NPBWR2 PMID:12401809
- TGM1: enables, IPI with SPRR1A PMID:10066784; IPI with UniProtKB:O09116 PMID:10510474; IPI with SPRR3 PMID:10510474; IPI with TACC2 PMID:32296183; 31 more
- KIF23 (kinesin family member 23): enables, IPI with RACGAP1 PMID:11782313; IPI with RACGAP1 (occurs in meiotic spindle) PMID:11782313; IPI with YWHAZ PMID:14676191; IPI with YWHAZ PMID:15161933; 33 more
- CC2D1A: enables, IPI with CHMP4B PMID:16730941; IPI with CHMP4B PMID:26496610; IPI with CHMP4B PMID:35271311
- LCE2B (late cornified envelope 2B): enables, IPI with CYSRT1 PMID:32296183; IPI with TSPAN4 PMID:32296183; IPI with PLA2G10 PMID:32296183; IPI with SPRY3 PMID:32296183; 59 more
- TJP1: enables, IPI with CGN PMID:11042084; IPI with CXADR PMID:11734628; IPI with CGN PMID:12023291; IPI with GJD3 PMID:12154091; 397 more
- PICK1: enables, IPI with SLC6A2 PMID:11343649; IPI with SLC6A4 PMID:11343649; IPI with SLC6A3 PMID:11343649; IPI with PRLHR PMID:11641419; 355 more
- PLAA (phospholipase A2 activating protein): enables, IPI with UBXN1 PMID:18775313; IPI with UniProtKB:Q76353 PMID:22190034; IPI with KPNA4 PMID:25416956; IPI with VCP PMID:25416956; 7 more
- H2AZ1: enables, IPI with ZNHIT1 PMID:20473270; IPI with ACTR6 PMID:20473270; IPI with PHF6 PMID:22720776; IPI with ZNHIT1 PMID:24463511; 15 more
- PPP1R2: enables, IPI with PPP1CC PMID:10807923; IPI with PPP1CA PMID:10807923; IPI with LMTK2 PMID:12393858; IPI with PPP1CC PMID:12761178; 15 more
- C11orf24: enables, IPI with MGST3 PMID:32296183; IPI with FFAR2 PMID:32296183; IPI with SLC10A6 PMID:32296183; IPI with FAM209A PMID:32296183; 3 more
- TRMO (tRNA methyltransferase O): enables, IPI with SPATC1L PMID:32296183
- PHF8: enables, IPI with UBTF PMID:20208542; IPI with POLR1B PMID:20208542; IPI with ZNF711 PMID:20346720; IPI with SETD1A PMID:20622854; 8 more
- KCNAB2 (potassium voltage-gated channel subfamily A regulatory beta subunit 2): enables, IPI with KCNA2 PMID:21357749; IPI with APP PMID:32814053; IPI with HTT PMID:32814053; IPI with KCNAB3 PMID:33961781; 4 more
- CTU1: enables, IPI with CTU2 PMID:19017811; IPI with URM1 PMID:19017811; IPI with URM1 PMID:21209336
- GAGE12I: enables, IPI with GMCL2 PMID:25416956
- ZC3H7A: enables, IPI with MORF4L1 PMID:32296183
- PRIM1: enables, IPI with PRIM2 PMID:28514442; IPI with PRIM2 PMID:32296183; IPI with HTT PMID:32814053; IPI with PRIM2 PMID:33961781
- NECAB1: enables, IPI with ATOX1 PMID:32296183; IPI with BRPF1 PMID:32296183; IPI with TCEA2 PMID:32296183; IPI with CDC37 PMID:32296183; 13 more
- NDUFA11: enables, IPI with UniProtKB:Q6FHY5 PMID:32296183
- NAA16: enables, IPI with NAA10 PMID:19480662; IPI with NAA11 PMID:19480662; IPI with UniProtKB:A0A6Q8PF08 PMID:32814053; IPI with GFAP PMID:32814053; 5 more
- FAM76B: enables, IPI with KRTAP5-9 PMID:25416956; IPI with KRTAP10-5 PMID:25416956; IPI with KRTAP10-7 PMID:25416956; IPI with KRTAP10-8 PMID:25416956; 24 more
- IZUMO1R: enables, IPI with IZUMO1 PMID:24739963; IPI with IZUMO1 PMID:27309808; IPI with IZUMO1 PMID:27309818; IPI with UniProtKB:Q9D9J7 PMID:30517645
- ZNF783: enables, IPI with ZNF398 PMID:25416956; IPI with PLAAT5 PMID:25416956; IPI with ZNF212 PMID:25416956; IPI with ZNF398 PMID:28514442; 5 more
- LAMTOR2: enables, IPI with LAMTOR1 PMID:20381137; IPI with LAMTOR3 PMID:20381137; IPI with LAMTOR3 PMID:21516116; IPI with LAMTOR3 PMID:21988832; 25 more
- LIMCH1: enables, IPI with LRIG3 (occurs in perinuclear region of cytoplasm) PMID:30429017; IPI with KLHL15 PMID:33961781
- CCNB3 (cyclin B3): enables, IPI with UniProtKB:A8UKE6 PMID:12185076; IPI with UniProtKB:Q64702 PMID:17174311
- SHE: enables, IPI with AR PMID:24728074; IPI with FHL3 PMID:32296183
- RBCK1: enables, IPI with RBCK1 PMID:16083853; IPI with UniProtKB:Q9JLY0 PMID:16643902; IPI with RNF31 PMID:17006537; IPI with MAP3K7 PMID:17449468; 58 more
